# SIROLIMUS

Organism: Homo sapiens
Source: Harmonizome dataset DGIdb Drug Targets 2026
Set type: drug
Association: protein-drug associations by data aggregation and curation
Measurement: association by data aggregation

Genes (56):
- RBL2 (RB transcriptional corepressor like 2)
- EIF4E (eukaryotic translation initiation factor 4E)
- FLCN (folliculin)
- RHEB (Ras homolog, mTORC1 binding)
- CRLF2 (cytokine receptor like factor 2)
- DCN (decorin)
- TCF7L2 (transcription factor 7 like 2)
- FKBP1A (FKBP prolyl isomerase 1A)
- FKBP4 (FKBP prolyl isomerase 4)
- FBXW7 (F-box and WD repeat domain containing 7)
- DDC (dopa decarboxylase)
- TSC1 (TSC complex subunit 1)
- IGFBP1 (insulin like growth factor binding protein 1)
- IL7 (interleukin 7)
- WT1 (WT1 transcription factor)
- IL15 (interleukin 15)
- IL10 (interleukin 10)
- NF1 (neurofibromin 1)
- TSC2 (TSC complex subunit 2)
- RPTOR (regulatory associated protein of MTOR complex 1)
- APC (APC regulator of Wnt signaling pathway)
- RB1 (RB transcriptional corepressor 1)
- RPS6KB1 (ribosomal protein S6 kinase B1)
- MTOR (mechanistic target of rapamycin kinase)
- CTLA4 (cytotoxic T-lymphocyte associated protein 4)
- MMP1 (matrix metallopeptidase 1)
- CDKN2A (cyclin dependent kinase inhibitor 2A)
- IL17A (interleukin 17A)
- ITGAL (integrin subunit alpha L)
- PRKAA1 (protein kinase AMP-activated catalytic subunit alpha 1)
- DDIT3 (DNA damage inducible transcript 3)
- TGM2 (transglutaminase 2)
- PIK3CA (phosphatidylinositol-4,5-bisphosphate 3-kinase catalytic subunit alpha)
- EML4 (EMAP like 4)
- PLAU (plasminogen activator, urokinase)
- MAPK10 (mitogen-activated protein kinase 10)
- PIM1 (Pim-1 proto-oncogene, serine/threonine kinase)
- NR1I2 (nuclear receptor subfamily 1 group I member 2)
- BAX (BCL2 associated X, apoptosis regulator)
- NOS1 (nitric oxide synthase 1)
- FGF2 (fibroblast growth factor 2)
- ABCG2 (ATP binding cassette subfamily G member 2 (JR blood group))
- PGR (progesterone receptor)
- PTEN (phosphatase and tensin homolog)
- HRAS (HRas proto-oncogene, GTPase)
- EGFR (epidermal growth factor receptor)
- ALK (ALK receptor tyrosine kinase)
- NRAS (NRAS proto-oncogene, GTPase)
- FGFR1 (fibroblast growth factor receptor 1)
- JAK2 (Janus kinase 2)
- ERBB2 (erb-b2 receptor tyrosine kinase 2)
- ABCB1 (ATP binding cassette subfamily B member 1)
- OPRK1 (opioid receptor kappa 1)
- TP53 (tumor protein p53)
- NFE2L2 (NFE2 like bZIP transcription factor 2)
- AR (androgen receptor)

Link: https://dgidb.org/results?searchType=drug&searchTerms=SIROLIMUS
